Gene list: UBE2D1
Species: Homo sapiens
Database: Harmonizome dataset Pathway Commons Protein-Protein Interactions
Description: ubiquitin-conjugating enzyme E2D 1. The modification of proteins with ubiquitin is an important cellular mechanism for targeting abnormal or short-lived proteins for degradation. Ubiquitination involves at least three classes of enzymes: ubiquitin-activating enzymes, or E1s, ubiquitin-conjugating enzymes, or E2s, and ubiquitin-protein ligases, or E3s. This gene encodes a member of the E2 ubiquitin-conjugating enzyme family. This enzyme is closely related to a stimulator of iron transport (SFT), and is up-regulated in hereditary hemochromatosis. It also functions in the ubiquitination of the tumor-suppressor protein p53 and the hypoxia-inducible transcription factor HIF1alpha by interacting with the E1 ubiquitin-activating enzyme and the E3 ubiquitin-protein ligases. Two transcript variants encoding different isoforms have been found for this gene. [provided by RefSeq, Mar 2011] (NCBI Entrez Gene Database, 7321)
Link: http://www.ncbi.nlm.nih.gov/gene/7321
Set type: interacting protein
Association: protein-protein associations from low-throughput or high-throughput protein-protein interaction data
Measurement: association by data aggregation

Genes (324):
UBL7, PSMB3, RNF122, SIAH1, EPS15, POLL, RNF7, NR1H2, UBASH3B, EGFR, TRIM11, WWP2, RAD23A, MKRN3, UBA1, CUL3, PSME4, UFM1, CDC23, PSMB2, TRIP12, UBE3C, SNURF, SH3BGRL2, STAM2,
CTNNB1, RNF181, TRAF6, RNF31, ZNFX1, CBL, ANAPC5, CUL1, CHFR, TBL1XR1, GADD45A, RNF43, PSMC1, ANXA1, TRIM37, CCND1, ZNRF2, UBR5, DTX3L, SMAD1, RNF2, PSMC2, TRAF2, PSMD1, RNF10,
TRAF7, C7orf25, GSK3B, AREL1, TLR4, BIRC3, PSMA8, SMAD5, TP53, PELI1, RFWD3, KLHL13, PSMD7, ITCH, UBE2V1, LRSAM1, HERC5, AMFR, BIRC2, ARIH2, MARCHF2, TAF1D, ZNRF1, RNF185, CDKN1B,
TRIM63, CAND1, PSMC3, TLR3, TRIM39, AKT1, RABGEF1, RPS27A, RPS7, TICAM1, BRCC3, RNF130, RNF13, TRIM45, RNF5, PSMD6, UBR1, ATP6V1F, PSMB4, HUWE1, PSMD10, MARCHF7, BABAM2, ZFYVE19, PLK1,
PSMD11, MIB1, PSMB8, PSMB1, FBXO4, ASB2, UBE4A, RIGI, UBE3A, TRIM7, RNF114, PSMB10, F12, ZNRD2, RNF103, UBE3B, DZIP3, RBX1, UBE2D2, SMAD4, TRIM26, PSMC6, CUL5, TOM1, TRIM5,
PSMC5, MARCHF4, BIRC7, PSME1, NFKBIA, APC2, XIAP, FBXO5, TRIM28, TRIM31, ANAPC11, PSMA4, KLHL9, UHRF2, KAT2B, RIPK3, SMAD9, NHLRC1, MID2, DTX3, RNF26, ANAPC7, USP9X, PSMD2, PSMD14,
WDR1, TRAIP, BARD1, TNNT1, SIRT6, POLM, UPP1, UNK, DTX2, HDAC6, CNOT4, CASP8, RIPK1, FOS, PSMA6, UBA6, PSMD5, RNF125, CAND2, ELF3, RPS17, TRIM55, EI24, NEDD4L, MYLIP,
SIVA1, TRIM8, TRIM27, TOPORS, TRIM32, CCNE1, IKBKG, NEDD4, TRIM17, UBE2L3, SMAD3, RNF14, MARCHF5, ANAPC4, EGF, PSMA1, UBQLN1, EPM2A, TTLL12, BRCA1, STUB1, DTX1, UBTD1, RNF128, SMURF1,
UBE4B, CUL2, PSMD3, UFL1, FBXO2, CADPS2, MDM2, RNF4, UBOX5, KLHL2, VHL, RPL28, HSD17B10, PSMA7, RING1, FZR1, ARK2C, PSMA3, RLIM, UTRN, PJA2, PSMD9, PSME3, HIF1A, MDM4,
HERC3, IGBP1, UBB, CDC26, BFAR, CCNB1, LY96, CDK1, TSC22D1, RNF111, CDC16, PSMF1, YAP1, BRIX1, SMAD2, RIPK2, PSMD8, TBL1X, ANAPC1, KDM2B, ASB9, SMURF2, CDKN1A, RNF126, ANAPC16,
ZNRF4, UBXN7, MUL1, MGRN1, PSMB6, PSMD13, MAP3K1, ARIH1, RNF25, TICAM2, ANXA7, TRIM35, USP34, TRIM38, TRIM23, RNF167, RNF150, PSMA2, SLC1A2, TRIM2, CDC27, UBE2B, BIRC8, EIF1B, RIPK4,
ASB1, ANAPC13, PSME2, NBN, PSMA5, UBC, PSMB5, MKNK1, TRIM43, RNF166, AHCYL1, ASB4, ASB12, MARCHF8, RNF8, COP1, BIRC6, ASB11, BTRC, PSMD4, RELA, WDR4, PSMB7, SH3RF1, MID1,
CRYAB, TRIM10, ANAPC2, RNF11, CBLC, SKP1, WWP1, PSMB9, TRIM25, MARCHF1, SIAH2, TRIM21, PSMC4, SKI, OTUB1, RNF115, CD14, RNF38, PSMD12, CDK7, RNF182, TRIM50, TKT, ANAPC10
